# carbon catabolite regulation of transcription

Organism: Homo sapiens
Source: miEAA, miRPathDB GO Biological process mature

microRNAs (1):
- hsa-miR-200a-3p
